# MP:0008014 increased lung tumor incidence

Organism: Mus musculus
Source: Enrichr library MGI Mammalian Phenotype 2017
Set type: genes associated with a phenotype

Genes (26):
- Chuk (conserved helix-loop-helix ubiquitous kinase)
- Wwox (WW domain-containing oxidoreductase)
- Fen1 (flap structure specific endonuclease 1)
- Pole (polymerase (DNA directed), epsilon)
- Men1 (multiple endocrine neoplasia 1)
- Sirt2 (sirtuin 2)
- S1pr2 (sphingosine-1-phosphate receptor 2)
- Rb1 (RB transcriptional corepressor 1)
- Hace1 (HECT domain and ankyrin repeat containing, E3 ubiquitin protein ligase 1)
- Bub1 (BUB1, mitotic checkpoint serine/threonine kinase)
- Pold1 (polymerase (DNA directed), delta 1, catalytic subunit)
- Cbx7 (chromobox 7)
- Gprc5a (G protein-coupled receptor, family C, group 5, member A)
- Pinx1 (PIN2/TERF1 interacting, telomerase inhibitor 1)
- Fzr1 (fizzy and cell division cycle 20 related 1)
- Cdkn2c (cyclin dependent kinase inhibitor 2C)
- Nkx2-9 (NK2 homeobox 9)
- Msh2 (mutS homolog 2)
- Smad4 (SMAD family member 4)
- Plk3 (polo like kinase 3)
- Spry2 (sprouty RTK signaling antagonist 2)
- Dok2 (docking protein 2)
- Btg3 (BTG anti-proliferation factor 3)
- Cul9 (cullin 9)
- Ppp2r1a (protein phosphatase 2, regulatory subunit A, alpha)
- Kras (Kras proto-oncogene, GTPase)
